GNF-PF-321
Homo sapiens, DGIdb

Targets (9):
- ALOX15B (arachidonate 15-lipoxygenase type B): DTC
- BAZ2B (bromodomain adjacent to zinc finger domain 2B): DTC
- GNAS (GNAS complex locus): DTC
- KDM4A (lysine demethylase 4A): DTC
- KDM4E (lysine demethylase 4E): DTC
- MAPT (microtubule associated protein tau): DTC
- RACGAP1 (Rac GTPase activating protein 1): DTC
- THRB (thyroid hormone receptor beta): DTC
- VDR (vitamin D receptor): DTC
